AMMECR1 (Homo sapiens): relations recorded in MSigDB transcription factor motif sets

AMMECR1 has its expression controlled by AR; CRX; GATA1; HNF1A; LEF1; MEF2A; MYOD1; POU2F1; PTF1A; RXRB; SMAD4; SP1; STAT1; STAT2; TCF3.